Cowden syndrome 6
Danio rerio, Alliance of Genome Resources disease annotations

A Cowden syndrome that has material basis in heterozygous mutation in the AKT1 gene on chromosome 14q32.3.

Identifier: DOID:0081002
Synonyms: Cowden disease 6; CWS6
Parent terms: is a autosomal dominant disease; is a Cowden syndrome
Evidence codes: IEA electronic annotation

Associated genes (1):
- akt1 (AKT serine/threonine kinase 1): implicated via orthology, IEA based on AKT1 (Hsa)
